Organism: Mus musculus
Source: MSigDB 2026.2.Mm, GO biological process

Members (36):
Ddc, Kl, Amd1, Gata3, Sat1, Prg3, Atp7a, Azin1, Gpr37, Hand2, Vps35, Sms, Nr4a2, Cyp2d22, Crhr2, Slc6a3, Tgfb2, Amd2, Paox, Srm, Pnmt, Azin2, Dao, Ldc1, Agtr1a,
Epas1, Nt5dc2, Odc1, Snca, Th, Park7, Dbh, Insm1, Hdc, Gch1, Agtr2

Gene set: GOBP_AMINE_BIOSYNTHETIC_PROCESS
amine biosynthetic process
Exact source: GO:0009309
